Compound: RMC-4550
Species: Homo sapiens
Database: DGIdb

Targets (8):
- ALK (ALK receptor tyrosine kinase): JAX-CKB
- BRAF (B-Raf proto-oncogene, serine/threonine kinase): JAX-CKB
- EML4 (EMAP like 4): JAX-CKB
- FLT3 (fms related receptor tyrosine kinase 3): JAX-CKB
- KIT (KIT proto-oncogene, receptor tyrosine kinase): JAX-CKB
- KRAS (KRas proto-oncogene, GTPase): CIViC
- NRAS (NRAS proto-oncogene, GTPase): JAX-CKB
- ROS1 (ROS proto-oncogene 1, receptor tyrosine kinase): JAX-CKB
